Organism: Sus scrofa
Source: Gene Ontology annotations
Aspect: biological process
Evidence codes: IEA electronic annotation

Genes annotated directly (2):
- SCRG1 (stimulator of chondrogenesis 1): involved in, IEA
- SIX2 (SIX homeobox 2): involved in, IEA

GO term: mesenchymal stem cell proliferation
The multiplication or reproduction of mesenchymal stem cells, resulting in the expansion of a stem cell population. A mesenchymal stem cell, or MSC, is a cell that retains the ability to divide and proliferate throughout life to provide progenitor cells that can differentiate into specialized mesenchymal cells.
Identifier: GO:0097168
Synonyms: MSC proliferation
Parent terms: is a stem cell proliferation
